Organism: Gallus gallus
Source: Gene Ontology annotations
Aspect: molecular function
Evidence codes: IBA biological aspect of ancestor; IEA electronic annotation

Genes annotated directly (5):
- KCNE1 (potassium voltage-gated channel subfamily E regulatory subunit 1): contributes to, IBA; IEA
- KCNE2 (potassium voltage-gated channel subfamily E regulatory subunit 2): contributes to, IBA | enables, IEA
- KCNE3 (potassium voltage-gated channel subfamily E regulatory subunit 3): contributes to, IBA
- KCNE4 (potassium voltage-gated channel subfamily E regulatory subunit 4): contributes to, IBA
- KCNE5 (potassium voltage-gated channel subfamily E regulatory subunit 5): contributes to, IBA

Genes annotated directly: enables, IEA (4):
- KCNJ8 (Potassium inwardly rectifying channel subfamily J member 8)
- KCNH2 (potassium voltage-gated channel subfamily H member 2)
- KCNQ1 (potassium voltage-gated channel subfamily Q member 1)
- A0A8V1A1B4

GO term: voltage-gated potassium channel activity involved in ventricular cardiac muscle cell action potential repolarization
Enables the transmembrane transfer of a potassium ion by a voltage-gated channel through the plasma membrane of a ventricular cardiomyocyte contributing to the repolarization phase of an action potential. A voltage-gated channel is a channel whose open state is dependent on the voltage across the membrane in which it is embedded.
Identifier: GO:1902282
Synonyms: voltage-dependent potassium channel activity involved in ventricular cardiac muscle cell action potential; voltage-gated potassium ion channel activity involved in ventricular cardiac muscle cell action potential; voltage-sensitive potassium channel involved in ventricular cardiac muscle cell action potential
Parent terms: is a voltage-gated potassium channel activity involved in cardiac muscle cell action potential repolarization
